Pbx2 (pre B cell leukemia homeobox 2)
Mus musculus, TFLink, small-scale evidence

Targets (2):
- Pax6 (paired box 6): inferred by curator [TRRUST]; PMID 29087512, 17049510
- Pf4 (platelet factor 4): inferred by curator [TRRUST]; PMID 12609849, 29087512
